Organism: Homo sapiens
Source: miEAA, NPInter mature

microRNAs (13):
- hsa-miR-1200
- hsa-miR-1324
- hsa-miR-138-1-3p
- hsa-miR-2110
- hsa-miR-2114-3p
- hsa-miR-3150a-3p
- hsa-miR-3175
- hsa-miR-4324
- hsa-miR-450b-3p
- hsa-miR-510-5p
- hsa-miR-647
- hsa-miR-652-3p
- hsa-miR-891b

microRNA set: CTSS
